Organism: Homo sapiens
Source: CellMarker 2.0
Tissue: Arthrosis
Condition: normal

Marker genes (2):
- CCR7 (C-C motif chemokine receptor 7): experiment (PMID 32115259)
- CD45RO: experiment (PMID 32115259)

Cell type: Central memory CD4+ T cell, Arthrosis
Papers: Comprehensive TCR repertoire analysis of CD4 + T-cell subsets in rheumatoid arthritis. Journal of autoimmunity 2020 (PMID 32115259)
